Set: negative regulation of mitotic cell cycle (GO:0045930)
Species: Drosophila melanogaster
Database: FlyEnrichr library GO Biological Process GeneRIF
Set type: genes linked to the term through PubMed papers that mention both

Genes (12):
AGO1, Cdk2, CoRest, CycE, dup, Khc, pav, polo, Pten, san, vtd, wac
